Organism: Candida albicans SC5314
Source: Candida Genome Database phenotype annotations

Genes whose perturbation gives this phenotype (1):
- RTA2 (phospholipid-translocating ATPase): null, homozygous diploid, classical genetics, defect in export of dihydrosphingosine (DHS) PMID:19002381

Phenotype: chemical compound excretion: increased (dihydrosphingosine)
Parent terms: is a chemical compound excretion: increased
